polyhexamethyleneguanidine
Homo sapiens, Harmonizome dataset CTD Gene-Chemical Interactions

Link: http://ctdbase.org/detail.go?type=chem&acc=C060540
Set type: chemical
Association: gene-chemical associations by manual literature curation
Measurement: association by literature curation

Genes (13):
BID, FAS, GDF15, CLDN1, BAK1, CDK6, EGR1, TP53, NQO1, BAX, BCL2L1, BBC3, MCL1
